DH domain binding
Homo sapiens, Gene Ontology annotations

Binding to a DH (Dbl homology) domain of a protein. The DH domain contains three structurally conserved regions separated by more variable regions. It is composed of 11 alpha helices that are folded into a flattened, elongated alpha-helix bundle in which two of the three conserved regions, conserved region 1 (CR1) and conserved region 3 (CR3), are exposed near the centre of one surface. CR1 and CR3, together with a part of alpha-6 and the DH/PH (pleckstrin homology) junction site, constitute the Rho GTPase interacting pocket.

Identifier: GO:0097161
Parent terms: is a protein domain specific binding
Aspect: molecular function
Evidence codes: IDA direct assay

Genes annotated directly (1):
- EPHA4 (EPH receptor A4): enables, IDA PMID:12775584
